# Sudan ebolavirus RNA-dependent RNA polymerase (gene: L)

Organism: Homo sapiens
Source: Enrichr library Virus-Host PPI P-HIPSTer 2020
Set type: human proteins that interact, or are predicted to interact, with a virus or viral protein
Resource: http://phipster.org/

Genes (30):
STAT3, HSPA8, TERF2, YWHAZ, YWHAH, SRC, RBL2, YWHAG, PSMD4, SQSTM1, GRB2, HSPA5, EGFR, PFAS, RBL1, RAD23B, YWHAQ, YWHAB, HSPA4, TERF1, STAT1, BRCA1, NDUFA9, ESR1, SFN,
ATM, ELAVL1, BAG3, YWHAE, RB1
